Organism: Homo sapiens
Source: ChEA3 tissue library, urinary
Content: genes co-expressed with the factor in samples of this tissue

Co-expressed genes (300):
CICP9, FKRP, CYCSP12, ABHD17AP3, CICP26, RP11-335F8.2, AK4P5, RP11-60C6.3, MAPK6P4, POU5F1P2, PGAM1P12, MAP2K1P1, RP11-863N1.4, UPF3AP1, BARHL1, MYCLP2, YTHDF2P1, RBM17P1, AP002414.1, FKBP4P7, RP11-621H8.2, RP11-566K19.8, ABCD1P3, RP3-425P12.4, CICP17,
ELMO2P1, ZNF646P1, SLX9P3, ABHD17AP5, HNRNPA1P2, TMEM105, TSSK1A, RP11-454K7.2, DMBX1, NOC2LP2, RP1-152L7.8, RCC2P7, CTBP2P1, CTD-2547L16.3, DUX4L21, CTD-3233P19.7, FOXR1, RPL3P11, KRT18P18, BCLAF1P2, OR7E33P, ETF1P1, PIGCP2, KB-1517D11.2, RP11-346J10.3,
AC103564.6, PIN1P1, MRPS16P2, FEN1P1, NUS1P3, BAK1P2, GRPEL2P3, ELK2AP, CHCHD2P11, RP11-548K12.10, CNN2P12, RP11-778D9.4, RP11-91P24.1, RP11-567M21.3, OR7E87P, MTCO1P55, RP11-545M17.3, TUBB8P8, RP11-254A17.1, GDF1, DNM1P46, RPS2P48, FEM1AP4, PPP1R11P1, NCR2,
IMPDH1P4, RP11-662I13.1, TBC1D3P2, PPP6R2P1, AC003002.4, RP11-134K1.2, OR8S1, RP11-12D5.5, RP11-108F13.2, LHFPL4, FDPSP2, RPS6P22, RPSAP2, POLR3GP2, RPSAP4, NIFKP3, CICP13, PIP5KL1, PHB1P18, CTD-3148I10.9, FMR1, H2AC3P, RP4-777G9.1, NUDT19, RP1-232L24.4,
RPSAP60, RPS12P28, ICAM4, RP1-303A1.1, RPSAP46, XRCC6P5, FUT1, RP13-582O9.6, CTB-70D19.1, CH17-13I23.2, CICP5, RPS26P28, RP1-169I5.4, RP11-435F17.1, RP11-149F8.3, KCTD15, CTC-523E23.9, RP11-667M19.5, CSNK1G2P1, MS4A4E, IBA57, EEF1GP5, CA15P1, ABC7-42404400C24.1, CKS1BP6,
AP001331.1, RP11-14K2.1, FOXK1, RP11-533K11.1, CTD-3222D19.2, TUBB8P4, GGN, KRT18P9, CICP18, TERF1P4, RP1-102E24.6, RSPH6A, GPR179, RP11-289I10.2, ZNF716, PTCD1, PDCD6IPP2, RP11-206P5.2, RP3-347M6.2, AC004953.1, MLNR, PHB1P3, RP11-1094M14.8, PROSER3, MDS2,
ACTMAP, RP3-337H4.6, RPL5P1, THRAP3P1, AC068831.17, CACNA1A, TP53TG5, RP11-655B23.1, RP11-125H8.1, ZBTB12BP, AC024592.12, YAP1P1, CTD-2375G15.1, RP11-266L9.3, P2RY11, LRRC37A9P, GAPDHP2, AC005189.6, OTP, RP11-812E19.14, CTD-2571E19.3, TBPL2, RP11-578F21.10, FNDC8, TUBBP10,
OR2AT1P, C19orf47, PPIAP28, FLYWCH1P1, RPL27AP5, LA16C-431H6.6, AC097711.1, RP11-609L3.1, RP11-627K11.1, OR7E10P, EIF5AP2, ADAM29, AHCYP4, CLK2P1, RPS7P1, FSCN1P1, HNRNPA1P26, CYP3A43, NBPF25P, HNRNPCP6, SAMD4B, OR1AB1P, KCNJ14, RP11-346C16.2, RPS2P6,
PRSS54, IRGQ, SLC2A3P1, BSN, HAUS1P3, E2F2, MSS51, KMT2B, HNRNPA1P13, CCDC166, SPACA9, RP11-347C12.3, PHB1P11, RP11-439L8.2, PNMA6B, PRELID3BP6, PROB1, TASL, AC018865.5, ASB6, MNX1, MAP1S, FBXL18, RP11-552F3.12, HERC2P10,
GTPBP3, PBX2P1, RP11-528A10.1, RP3-382I10.3, HINT3, INSL3, ACTBP7, AC118758.1, CDC20P1, SOWAHD, ZNF90P3, AOC2, IFT81, KRT18P48, HMGB3P13, AC111200.2, TBC1D27P, GALR2, CBX6, CNBD2, PUS1, RP5-859M6.1, FEM1A, AC008686.1, RP11-473P24.2,
FCRL2, NF1P5, SMCO1, ZNF687, BTF3P4, CTD-2158P22.1, FBXO43, ZBTB3, KIF26A, PAICSP6, POMK, RP11-29H23.5, SLC36A3, MORN3, RPSAP40, HMGB2P1, AL353898.1, AC079250.1, SLC25A5P7, TNFRSF9, TRHR, TRIM65, KIF19, NFKBIB, NOXO1,
RP11-492D6.3, CCNL1, LMTK2, EIF4A1P1, TSLIG3C, LRFN3, RP11-382N13.6, ASGR1, RP11-90H3.1, WBP1LP6, AL590762.7, TYW5, PABPN1L, TSPAN10, OR4F28P, RPS2P4, GREB1, TMEM217, ARSK, RP11-2C24.5, DPF2, TMEM145, RP13-198D9.4, RP13-130D24.1, RPL5P28

Transcription factor: PROP1 (PROP paired-like homeobox 1)
